Curated Gene Ontology annotations of one organism
Evidence codes: EXP inferred from experiment

RNA ligase (ATP) activity (molecular function, GO:0003972)
- RlnA (RNA ligase 1): enables, EXP PMID:15642699

Organism: Phage TS2126
